Relations of Homo sapiens DUSP6 in MSigDB transcription factor motif sets, through Pathway Commons

DUSP6 has its expression controlled by DBP; E2F1; FOXA1; FOXO4; GATA1; HMGA1; HOXA4; MAZ; NRF1; PCBP1; PITX2; POU1F1; POU2F1; POU3F2; REL; SOX5; SOX9; SRF; SRY; TCF3; TFCP2; TFDP1; ZEB1; ZHX2.